colon (part 1 of 4)
Rattus norvegicus, TISSUES (Jensen lab), experiments channel; confidence from 1 to 5

The part of the large intestine that extends from the cecum to the rectum.

Identifier: BTO:0000269
Parent terms: part of large intestine; part of colorectum
Aspect: BrendaTissueOBO

Genes annotated directly (6):
- mt-Co2 (cytochrome c oxidase II, mitochondrial): confidence 4, MIT
- Slc40a1 (solute carrier family 40 member 1): confidence 0, MIT | confidence 3, MIT
- Mtarc2 (mitochondrial amidoxime reducing component 2): confidence 0, MIT | confidence 1, MIT
- Lsm5 (LSM5 homolog, U6 small nuclear RNA and mRNA degradation associated): confidence 0, MIT | confidence 1, MIT
- Cd79a (CD79a molecule): confidence 2, MIT | confidence 0, MIT
- Rps27a (ribosomal protein S27a): confidence 2, MIT | confidence 1, MIT

Genes annotated directly: confidence 3, MIT (63):
Defal1, Rpl35, Spink4, Rpl11, Krt8, Rps2, Actb, Agr2, Rpl41, mt-Atp8, Reg4, mt-Nd1, Rps11, Eef1a1, Lgals4, Tmsb10, Actg2, Fabp6, mt-Nd4l, Rps27, Crip1, Guca2a, Rps23, Defa8, mt-Nd5,
Fth1, mt-Co3, Defa9, Cd74, mt-Nd3, Rplp0, Rpl19, Rpsa, Lypd8, Defa24, Tmsb4x, Krt19, Zg16, mt-Cytb, Tpt1, mt-Nd2, Rps29, Rpl13a, Defa6, KACB_RAT, mt-Atp6, Atp5f1e, Rpl18a, Atp5f1b, Lgals3,
Muc2, S100g, AY172581.24, S100a6, Rps15, Krt20, Fau, Uba52, Rplp1, Rps24, Rps12, AY172581.9, Rpl23

Genes annotated directly: confidence 0, MIT (3584):
Tspear, Ncr2l1, Tram2, Ms4a14, Slc30a3, Fbxl21, F1LVS5_RAT, Nt5dc3, Lpal2, Tll1, Fap, Edaradd, Rn50_1_2465.1, Abhd1, Kcnrg, Krtap14l, Cfb, Map3k13, Zfp273l-ps1, Frs3, Slc16a12, Smpd5, Nova2, Fmo2, Rad54b,
Tcf7l1, Zfp780b-ps1, Lrp8, Lrrc29, Dner, Prlh, Sirt4, Pla2g2f, Sema3d, LOC100360087, Vwa5b2, Pde7b, Gfra4, Calcb, Mtrfr, Msantd3, Twist2, D4A4D8_RAT, Ppfia3, Scn4a, Ntn4, Rn50_X_0744.3, Asgr2, Nos3, Scn7a,
Kcnd1, Zfp707, Zfr2, Nicol1, Btrc, Abl2, Osgin2, RT1-M2, Chic1, Papln, Tiam2, Fbxo2, Dync1i1, Wdr89, Gnb3, Edil3, D3ZT78_RAT, Shroom1, Pcdhga2, M0RCY4_RAT, Gpr4, D3ZAA7_RAT, Lingo3, Syt5, Rpl39l1,
Siglec15, Slc6a7, Aunip, Mcoln3, Zc3h6, Bbs7, Spata6, C10h17orf100, Gpld1, Mrap2, Hoxc8, Sipa1l2, Zfp952, Foxl1, Zpbp2, D4A172_RAT, Msantd7, Capn8, Afap1l1, Pex12, Trpm5, Ntn5, Mpo, Rbm39, Gna14,
Crp, Chrnb4, Zfp365, Ndst4, Lzts1, Cenpk, Pik3r6, Tafa2, Zfp853, Zfp532, Tsks, Tnnt2, Ccr5, Efcc1, Wnt16, Il9r, RGD1560775, Ppy, Tcaf1, Pcdh7, Nmrk1, C1h10orf88, Prxl2c, Cd52, Fank1,
Cyp2b1, Prss53, Rab40b, Rad54l2, Baat, Ms4a6a, Bace1, Adrb1, Kcnip3, Rspo1, Gkn2, Mnx1, Etnk2, Scn3a, Ces2i, Acyp2, Slc46a1, Cntrob, Alox5, Ppp1r14c, Hmcn1, Slx4ip, Gdap1, Myo7a, Rsad2,
Fbxo47, Epha7, Gapt, Klkb1, D3ZAU6_RAT, M0RBL2_RAT, Ydjc, Rtl6, Crmp1, Rora, Adam11, Apc2, Dnmt3l, Mt2-ps1, Pcdhb19, Slc38a11, Nynrin, D4AE42_RAT, Tnn, Ntf4, D3ZQ91_RAT, Zranb3, Rxrg, Ppm1j, Ca6,
Qki, Tnfaip6, Cpz, A1cf, Ift81, Sncb, Sorcs1, Sema4f, Sfrp2, Scgb1a1, Frmd3, Ajuba, Mfsd2a, D3ZLH9_RAT, Htr2b, Scube1, Zbtb41, Tnks, Fcgr1a, Prdm11, Prcd, Cryz, D4ADN7_RAT, Adgb, Unc13a,
Rn50_X_0635.2, Ryr1, Hacl1, Pmel, Slit2, Slc7a3, Qser1, Cxxc4, Cited4, Pou6f1, Prg2, Kif3c, Smcp, Osr1, Rhpn1, Cspg5, Scml2, Cryba2, Slc10a5, Cxcr6, Cimap1c, Tacr3, Cxcr2, Itgb8, Anks6,
C2cd4a, Esrrg, Boc, LOC108351703, Mia, Zfp286a, F1LYM5_RAT, Snta1, Klhdc9, 4930519G04Rikl, Slc11a1, Cacna1c, Col9a3, Slc7a15, Rfx2, Nat8f5, Tbc1d21, Gprasp3, Gabrr2, Chad, Pax6, Gpr75, Mcph1, Lrp4, Cpne8,
Slc5a9, Cadm4, Cbl, Simc1, Emc9, Spmip4, Casq1, Ctnna3, Fam171a2, Syndig1, Il1r2, M0RCJ6_RAT, Zc2hc1c, Xkr5, Chrne, Brca1, Dync2li1, Il21, Zfp862, Enkd1, Adgrb2, Dapk1, Meiob, Tlcd5, Plekhg5,
Nemp1, Ipcef1, D4A6B9_RAT, Nat14, Maml2, Stk32c, Cercam, Zfp970l, Tlcd3b, Phc3, Trim17, Fam114a1l1, D3ZJH5_RAT, Gpr21, Ctsk, Smyd4, Mmp16, F2rl3, D3Z940_RAT, Ccr1, Spty2d1, Dnai7, Cd300lg, Otud3, Zfp606,
Slitrk6, Ropn1l, Trbv16, Dclk3, Areg, Pak6, Cage1, Gpr22, Sphk1, Rps29-ps15, Rps10l1-2, Bcorl1, Ly6g6c, Dok5, D4A771_RAT, Hspg2, Vstm5, Fancf, D3ZAB3_RAT, Pacrgl, Gpr37, Zfp41, Sass6, Ddx21-ps1, Meig1,
Guca1b, Zfp668, C8h3orf62, Fan1, Pamr1, Fam107a, Ston1, Atp1a3, Slc35f1, Plxnb1, Efnb3, P2rx6, Elmod1, Zfp799, Nlgn3, Arl10, D3ZAS1_RAT, Doc2g, Tmem150c, H3c1, Nsun6, Ganc, Cdk5r1, Fbxo44, Vxn,
Npr3, Rsph9, Rpgrip1l, Rn50_X_0744.2, Tlr2, Zfp597, Vangl2, Egr2, Rn50_X_0711.1, Lst1, Frmd4a, Osbp2, Uvssa, D3ZQW0_RAT, Mmd2, Pou2af3, Adcy2, Mapkbp1, B4galt2, Nf1, Cfap184, Zc2hc1a, Tcf15, Klf7, Acer2,
Sytl3, Elavl3, Csgalnact2, Zfp57, Rec114, Fer1l4, Fabp9, Bhlhe22, Ncam2, Adap2, Ppfia4, Ifgga2l1, Sdk2, Nrxn1, Stab1, Slc10a4, Dsc3, Abca17, Pla2g4a, Rnf112, Il4, Foxred2, M0R566_RAT, Zfhx2, Pak2,
Mmp8, Rem2, Sardh, Atg10, Rn50_13_0829.4, P2rx5, Srl, Serpina1, Lcn4l2, Tnfrsf8, Pcdhga7, Clec2l, Them7, Cul7, Ghdc, Agrp, Drc4, Pcdh12, Neu3, Xcr1, Aass, Gpr34, Chat, Zfp39, Bltp3a,
1700001E04Rikl, Snu13-ps5, Dip2c, Kcnmb2, Mzf1, Mettl21a, Arc, Reln, Nrn1, Aifm3, Tanc1, Oscp1, A0A096MKG0_RAT, Nrip2, Myh7b, Jmy, Kif7, Mex3b, Stard8, Ankrd66, Iqcb1, Ubxn2b, Rn50_10_0879.5, Gdnf, Map3k2,
Ubash3a, Fam229a, Trpc3, Mast1, Zbtb26, F1M825_RAT, Srxn1, Fanca, Arg1, Slc26a7, Rbms3, Sult1c3, Ftl1l2, Zfp764l1, Fzd4, Ddo, Zfp770, Cacnb1, Il12a, Zmat3, Cd70, Tmem108, D3ZD15_RAT, Brca2, Cpeb2,
Zfp51l1, Zfp956, Loxl4, Gpr162, Rn50_10_0706.2, Cd244, Tigd5, Mafa, Kcnj10, Usp49, Klhl32, Hivep3, Vcan, Tedc2, Zfp641, Trabd2b, D3ZLR0_RAT, Lrrn2, M0R9R6_RAT, Jam3, Lacc1, Sirpb3, Sec14l3, Galnt17, Afg2b,
Gpihbp1, Cx3cr1, Tnfsf15, Slco5a1, Cd200r1l, Fcrl2, Npr1, LOC684762-4, Cep112, Cd207, Coro2b, Gfod1, Pglyrp2, Izumo4, Klhl15, Pramef8, Etv4, Cd101, Kif17, Diablol1, Gfap, Map9, Vwa2, Raet1ll1, Lrrc61,
Ca14, Tex101, Cck, P2ry12, Ifit3, Fgf10, Gfra1, Cebpe, Dchs1, Begain, Glt1d1, Rpp25, Airim, Mapk11, Insc, Mmp12, Bglap, Snx30, Cldn11, Vasn, Klf12, Hey2, Gpr55, Prdm5, Niban3,
Klhdc8b, Lgr6, Nell2, Zfp819, Htr4, Prnd, M0R8S7_RAT, Atxn1, Mcmdc2, Ly6g6d, Wtip, Col7a1, Dync2h1, Zfp775, Pla2r1, Cnr1, Dennd2c, LOC102555428, Hemgn, Zfp69, Ptger1, Megf10, Jazf1, Ifitm10, Ptp4a1,
Elovl2, Clxn, Polq, Retreg1, M0R7G7_RAT, Asb1, Catip, F1M990_RAT, Slc7a11, E2f7, Armcx4, Cxcr3, Rbm20, Gdap1l1, F13a1, Cysltr1, Purg, Adat1, Klhl30, Apcdd1, A0A0H2UHT7_RAT, Mybpc2, Abo2, Klhl13, RT1-M4,
Uevld, Klhdc4, Mat1a, Cxcl17, Sstr2, F7ETL6_RAT, P2rx3, Mamstr, Neurl2, D4A861_RAT, Sprn, F1LPU0_RAT, Stc1, Ccl4, Bean1, Gask1a, Syn2, Sall2, Fam227a, Nes, Cdkl4, Otud1, Tmem121, Tnfrsf25, Iqub,
F7, Nxpe3, Prrt2, Asah2, Fam184a, Tmeff2, Slc6a9, Cd177, Hmx3, Fhod3, P2ry13, Ak5, Pask, D4A7Z2_RAT, Sgip1, Rasgrp4, Ift22, Cmtm5, Clca5, Dmrtc1b, Pla2g12b, Clca2, Ttc9b, Ralgps1, Fam219a,
Trim13, Mslnl, Odad4, Naa11, Shisal2b, Rpl27al3, Rtn2, Tle2, Zfp458, Mfap2, Ift56, Gas1, Hpse2, Cdc14b, Gprasp2, Ndufb11b, Cd99l2, Bbx, Zfp287, Suv39h2, Pipox, Olfml2a, Rasl12, Pgm2l1, Hist1h2af,
Dynlt2b, Bmp8b, Elf5, M0RDE0_RAT, Stc2, Tiam1, Zfp398, Zfp385d, Lbhd2, Rbfox1, D4ABQ2_RAT, Gbp6, Abcb11, Mal, Ccr8, Nudt15, D4A3L8_RAT, Clnk, Thap2, Slc12a5, Lrrtm3, Gdf15, Pkml1, Mettl15, Dnaaf9,
Slc46a3, Mlf1, Rassf8, Rab7b, Styxl2, Abcc8, Arhgap6, Ephb6, Letm2, Pif1, Trpv4, Tbc1d4, Fancb, Zbtb46, Gbp4, Npy2r, Col17a1, Bard1, Slc10a6, Bdkrb1, Tmem132b, Fbxl2, Wdr76, Lcn12, Hoxd13,
Osm, C10h17orf99, Aph1b, D3ZV50_RAT, Slc23a4, Prdm15, Rex2l3, Clcn4, Agbl4, Sncaip, Ubtd1, Hspa4l, Slfnl1, Ankrd34a, Bbs5, Cngb1, Chst13, Gpr15, P2rx7, Hsd3b3, Slc16a13, Slit3, Pnpla4, Ccl3, Zfp667,
M0RBS3_RAT, Ptgfr, Duoxa1, Shroom4, Gapdhs, Zfp580, Hist2h2aa2, Msantd5, F1M7Z4_RAT, Adam23, Coch, Ankrd6, Wwc2, Hspb3, Rps6ka6, Plac8l1, Cyp26a1, Rpl36al1, Ncr3, Crybb1, Calr3, Abl1, N4bp2, Vipr2, Bach1,
Gpr84, Lmln, Ccdc158, Lgr5, Igf2, Gspt2, ENSRNOP00000057378, Inka2, Ptpn4, Rn50_10_0702.4, Tssk4, Thsd1, Cspg4, Rasal2, Lifr, Zfp37, Mdfi, Rlig1, Fhip1a, Zfp157, Thbs2, Ldb2, Fosb, Setmar, Chrm2,
Mpv17l, Arhgef38, Nos1, Kcnh6, Samd15, Zfp658, Phactr2, Pgf, Tbx19, Sh3pxd2b, Trhde, Tasp1, Dab1, Pkhd1l1, Nxph3, Arhgap23, Crkl, Tmprss3, Iqcf5, Or10g3c, Ypel1, Prss39, C8g, Ngf, F1M764_RAT,
Ubtd2, Tab3, Cimap1b, Sema3a, Tyw3, C5h6orf163, Syt1, Pnpla3, Mab21l1, Ror1, Ro60, D3ZW44_RAT, Rab38, Wscd1, D3ZFK7_RAT, Tmem267, Fam227b, F1LWD1_RAT, Srd5a2, Armcx5, Zfp40, Actc1, Cfap300, Zbtb25, Prdm9,
Cdh20, Fam171b, Cbln1, D4A412_RAT, Exoc3l2, Proca1, Pex5, Ccdc162, Lrcol1, H4f16, Steap4, Olfm2, Rn50_X_0713.4, Pdgfrl, Mthfsd, Nrsn1, Hecw2, D3ZE74_RAT, Upk3b, Lenep, Pcdhga11, Myh9-2, Bik, Zfp174, LOC684762-3,
Lilra5, A0A1W2Q6M9_RAT, Fgf13, Snap91, Gcgr, Rhov, Chl1, Cyp3a18, rCG_38400, Caps2, Camkk1, Csgalnact1, Wnt3, Sostdc1, M0R5W6_RAT, Shh, Map3k10, Brinp3, Ltk, Mc2r, Ctnnd2, Ssc5d, Alox12e, Enkur, Pla2g3,
Kat2b, Myl10, Tmem81, Galc, LOC102556410, Kcnk13, Pabpc4-ps1, Rpl37, Slc28a1, D3ZEK2_RAT, Zfp696, Hspa12b, Ngb, Sfta2, F1LXY6_RAT, Mospd1, Nrcam, Acod1, F1LUU5_RAT, Myt1, Eif5a2, Clec2d2, Rn50_1_1362.2, Dennd2a, Fmn1,
Arhgef37, Alpg, Urah, Gpr31, Ttll10, Tmem17, M0R5Z8_RAT, Cfap97, Adgrf5, Pdxkl1, Dstl1, Zfp866, Cyp1b1, Map1a, Crocc, Syce1, Inha, D3ZXG1_RAT, Syt17, Mtnap1, Ephb1, Tbc1d16, Cdkl2, LOC100360095, Rskr,
Brms1l, Stxbp5l, Alpk3, Optc, D3ZW57_RAT, M0R8M1_RAT, Rab11fip4, Spock3, Cd163, Tnfsf8, Ticam2, Ccnb1ip1, Tha1, Kirrel1, Tmed6, Slc38a9, Kif5a, Sema3g, Zfp867, Drc8, C14h7orf57, Sntb1, Chst15, Acot6, Pkia,
Pstk, Tmem132e, Tmem61, Unc5c, Tdh, Wdcp, Nrg4, Faslg, Zfp879, F1LTW8_RAT, Eme1, Ptar1, Ggt7, Lrrc8e, Gal3st4, Vat1l, Smim5, Drc3, Gpr19, Rictor, Cacna2d2, Cyp2s1-ps1, Adamts19, Cdin1, Notch3,
Fignl1, Sgcg, Pax8, Ppl, Ap4e1, Urad, Eef1a2, Trarg1, Aard, Abcb9, Cep41, Chst14, Nudt17, Ly6i, Rims1, Scara5, Celsr2, Ros1, Mblac2, Wdr35, Ptprn, Anln, Slc25a45, Fhdc1, Trdn,
Fgf11, Kcne5, Sox12, Adora1, Nfe2, Zfp2, Eid2, Calhm3, Efna5, Lbp, Trdmt1, Abhd3, Tlr12, D4A8N3_RAT, Klc3, Lrp3, Srms, Sned1, Rac3, Dll4, Syce2, Pi16, Snai2, Il13ra2, Rpl3l,
Sntg1, Cep162, Ccr4, Nkx1-2, Izumo1, D3ZJY5_RAT, Cmpk2, Skida1, Rasl11b, D3ZUD1_RAT, Cga, Duox1, Tpbgl, Rps6kl1, Fcgr2a, Spata2L, Zfp874b, Selp, Rmdn2, Casq2, Rpl24l1, Rgs6, Prl2a1, Zfp93, Zdhhc21,
Slc38a5, Ptpn5, Sox17, Ca7, Cdh3, Slc2a12, Scube2, Rig1, Mocos, Sfrp5, Reep1, Cux2, Syt9, Chac1, Adm, Glt8d2, Cd40lg, Sacs, Hrob, Rpl7-ps3, Rai2, Moxd1, Fbxo48, Napepld, Mfsd6l,
Dpm3, Tgfbr3l, Prex2, M0R8N3_RAT, Cyp2r1, Retnlb, Tmc7, Oas2, Hexim2, Tbx1, Itgbl1, Ccn4, Art4, Camkk2, Cyp1a1, Angptl7, Q7TPK5_RAT, Cd200r1, Tbc1d19, Ecscr, Exog, Slc35f2, Mapk4, Mrpl1, Fam180a,
Samd11, Nat8l, Cyp11a1, Hpca, Susd4, Sh2d1b, Sema6a, Chst10, Prdm6, Celsr1, Rfx3, Arhgef4, C5ar1, Trpm3, Sertm1, Pgk1l1, Matn4, Usp18, Gfi1b, Zbtb39, Grcc10, Primpol, Gzmfl1, Tgfb2, Sox6,
Esyt3, Nap1l3, Arpp21, Ankrd22, Alb, Cgas, Nmur1, Kazald1, Tbc1d7, Tal1, Rit2, Cyb5r2, Fmo3, Klra1, Lmo3, Nipa1, Dnai4, Ggn, Gprc5b, Htr3a, Adamts13, Cd46, Gnrh1, Srgap1, Itga2b,
Wbp2nl, Mpped2, Limch1, Chrna10, Rpl14l1, Spink1, Abi2, Fkbp1b, Numbl, Ccer2, Adgrg6, Ccl12, Ca5b, Shisa7, Nkiras1, Nat3, Rpl38-ps3, Zfp189, Gdf1, Zmynd15, Tmem179, Stk36, Pou2af2, Tex11, Bmp8a,
Efcab6, Tonsl, Caskin1, Lrrc46, Ankrd42, Zfp78, Cabp2, M0R8I2_RAT, Wnt2b, Adamts7, Zfp329, Fhl5, C8h3orf18, Havcr2, Styxl1, Zfp950, Cenpi, Greb1, Pcsk5, Gpr157, Nek5, Tasor2, Rtn4rl2, Msln, LOC691918-2,
Il1a, Hes5, Efna2, Ajap1, Sdccag8, Lrrn1, Tmem198, Rassf9, Fgf21, Slc35d3, Tamalin, Pdxp, Pirt, Rps8l1, Abcd4, Fgf12, Ccdc14, Zfp296, P2ry6, Gria3, Mcm9, Col24a1, Themis, Hmx2, Spo11,
Scnn1g, Col8a1, Sgca, Adamts8, Tac4, Stac, Tgif2, Zfp423, C2cd4c, Dbh, Tsr2, Sphkap, Adcy4, Erp27, Vtn, B3galt6, Zfp618, Ido2, Inpp4b, Adcy3, LOC103690878, Lhb, Fabp3, Htr1b, M0R8D8_RAT,
Pde6c, Kcne4, Aox1, Tmem116, Cep97, Wdr19, Me3, Mtmr7, Rlim, Cntnap1, Cnbd2, Cyyr1, Pth, C15h8orf58, Tfpi2, Fam131c, Mnmip1, Hfe, Gata2, Ctrc, Ablim3, Nradd, Sgtb, Il17rb, F1LT46_RAT,
Cd160, Rtkn2, Ptgir, Rn50_1_2682.1, Kcnd3, Ttc12, Dsel, Ubxn11, F1LZC5_RAT, Evc2, Fggy, H2ac21, Musk, Znf442, Plekha4, Pld2, Pcdhb12, Fam110b, M0R866_RAT, Tmeff1, Mogat2, Pomp, Mrgprx3, Kcnn2, Trim72,
Rgs20, Cthrc1, Kif5c, Alpl, F1M040_RAT, Zfp239, 2610318N02Rikl, Rftn2, Rn50_7_1163.2, Meox2, Adgre4, D3ZDE9_RAT, Cpxm1, Spice1, Nod2, Ksr1, Slc16a14, Amigo2, Proc, D4A8M5_RAT, D3ZD02_RAT, Phf6, Agxt, Syt4, Tmco3-2,
Zfp9-2, Plppr2, Ccdc15, Cxcl6, Tle6, A0A096MJR3_RAT, Ly6d, Rims3, Defb25, Mpdz, Ankrd29-2, Myocd, Zbtb49, Xxylt1, Trim7, Nupr2, Hspa1l, Ms4a6bl1, Trat1, Muc1, Gstm3, Kazn, Fam221a, Spmip6, F1M5G7_RAT,
Lox, Pth1r, Rundc3a, Mefv, Ybey, Kank4, Chst8, Slc25a2, Zhx3, Kctd1, Rttn, LOC108351137, Zfp536, Cpb2, Tenm3, Rnase2, Tmem255b, Cip2a, Slc3a1, Triap1, Kcnn3, Steap2, Cacna2d3, Prrx1, Medag,
Ccser2, Fcgr3a, C7h22orf23, Iglon5, Ndnf, Npw, Cep85l, Zfp169, M0R7S3_RAT, Gper1, D3ZZC7_RAT, Sctr, Hacd4, Adck1, Sema6c, Jph1, Ankrd39, D3ZVH2_RAT, Meox1, Rgn, Actl7b, Olr59, Tspy26, Slc37a2, LOC102548326,
Trpa1, Intu, Ccl27, A2ml1, D3ZMU9_RAT, Flvcr2, Adam4, Spmip3, Kif1a, Bdh2, Qprt, Peg12, Slc25a34, Rab36, Atf7ip2, Zc3h12c, Fam13c, Arhgap10, Dzip3, Zbtb12, Igf2bp3, Plekhm3, Xkr8, M0R6L9_RAT, Lypd6,
Plppr3, ENSRNOP00000066059, Fam110d, Lrfn3, Camta1, Kank3, Pgap1, LOC690826, Lrr1, Cacna1b, M0RCN8_RAT, Asb5, Mroh2a, Rplp2, Tigd3, F1M0T2_RAT, Stum, Nlgn2, Phldb2, Ifnlr1, F1LVK8_RAT, Myh10, Thsd7a, Rn50_X_0635.3, Fam24b,
Atr, Arhgef15, C17h6orf52, Atp6v1g2, LOC108349606, Cacnb2, Phactr1, Alpk2, Dnajb13, C4bpb, Rinl, Zgrf1, Ankef1, Lpar2, Il12rb1, Mest, Rcan2, Lca5, Shank2, Lif, Trmo, Dpf3, Fendrr, Mbnl3, Kif26b,
Adrb2, D3ZGW6_RAT, Accs, Lipt1, Slc41a3, Angpt4, Plekhh2, Ncs1, Ido1, Ttc28, Rn50_13_0839.5, Gpr68, Aatk, Slc7a10, 2700097O09Rikl, Ints1, Adamts12, Sox5, Glp2r, Kcnj11, D3ZZH9_RAT, Igsf9b, Mab21l3, Cfap69, Ralyl,
Gna15, Cel, Gli3, Necab1, Apom, Abtb2, Bmp15, Rem1, Isg15, Foxp3, Eps8l1, Adgrd1, Zmat1, Eva1c, H3f3c, Gpr176, Plcl1, Kcnk3, Cryga, Rpl38, M0R6Y2_RAT, Minar2, Irs1, Rergl, Cemip,
Atp11c, Lama2, Otol1, Scn11a, C5ar2, Tril, Arl6, Rab6b, Zfp786, Colgalt2, Slamf9, Atl1, Cplx1, Colq, M0R6J8_RAT, Zfp518b, Mthfr, Rnf169, Fam169b, Rpgr, Atcay, M0R5U0_RAT, Kcnk6, Lingo1, Fam149a,
Cdon, Cd8b, Nr2f1, Alox12, Angpt1, Slc6a5, Catsper2, D3ZSH6_RAT, Lypd6b, Lonrf2, Rprml, Tead2, Gng4, F1M706_RAT, Iqce, Gpr137b, Tmem158, Pdgfd, Nphp4, Bmp5, ENSRNOP00000070960, D4A242_RAT, Dpp10, Dusp14, Ift88,
Lrrn4, Nhs, Ebi3, Dgkh, Vps37d, Dnm3, Morn4, Ambp, Lrch2, M0RAZ2_RAT, Ifit1, Neil3, Dlc1, Trappc3l, Btn2a2, Omg, Mbd5, Krt32, Fam124a, Dlg4, Opn3, Lrrc10b, Ncam1, Cass4, Sirpal1,
Cacna1d, Srpx2, Ppp1r9a, M0R7P6_RAT, Klf1, ENSRNOP00000041966, Slc22a28, Zfp366, Clec4a2, M0R5J4_RAT, Tmem167b-ps1, D3Z908_RAT, Rbm46, Dtwd1, Gk5, Ttll6, Rtn4rl1, D3ZRI8_RAT, Nphs1, Usp13, Rabif, Apod, Spsb2, Kbtbd8, 9330159F19Rikl,
Ppp2r2b, Krt80, Vstm2a, Epop, Kctd7, Eqtn, Ifgga4l, Gsta5, Ankrd16, Mroh8, Nyap1, Gen1, Zfp136, Nfasc, Kctd11, Rprm, Nckap5, Taf4b, Irak1bp1, Hmga2, Msi1, Rnase13, Lcat, Scgn, Zfp300,
Plagl1, Tmie, Btc, Tmem120b, Adgrl4, F10, Isl1, Bclaf3, C2h4orf46, Oas1b, Spata24, Trpc6, Hoxd8, Popdc3, Tlcd4, Wrn, Abcd2, Tmem63c, Col8a2, D3ZE08_RAT, Hnrnph3, Lhfpl1, Ly6g5b, Slc2a10, Map3k8,
Them5, Fcnb, Cntn1, Fam222a, Wdr4, Wfikkn1, Rnf213, Chst9, Sec1, F1LTS8_RAT, Apoc3, Zfp583, Mctp1, Zfp397, Ptpn13, Scn4b, Shroom2, Atrnl1, Prox1, Syt8, Syt13, Tshz3, Vash1, Afmid, Plac9,
Tubg2, Dennd11, Exoc3l1, Alox15, Kiaa1755, Tnp1, Ccdc57, Efhd1, Mapk10, Angptl1, Lpar3, Upk3bl1, Crtam, Nin, Best2, Oas1a, Gstcd, Matcap1, Arvcf, Lrrc55, Ift57, Nr1i3, Hrh1, Col4a3, Dach2,
Ttyh1, Kpna2l1, Chchd4-ps1, D3Z8J0_RAT, Gdf5, Cmtm2a, LOC102547954, S100a9, Hic1, D3ZX99_RAT, Mfsd4b3, Tmprss7, Kcnj2, C1rl, Castor1, Nell1, Plppr5, Gal3st2, Nlrp10, Zfp354c, Pole3-ps3, Ntrk2, Snhg11, F1M4C7_RAT, Lmtk3,
Gpr160, Msantd1, Shd, LOC681325, Phkg1, Pglyrp1, Hist1h2ah, Rell2, Msh5, Myoc, Kcnq5, Hykk, Syt3, Hs3st3b1, Krt10, Rnft2, Tafa3, Ifitm5, Carf, Tbx10, Rpl19l1, Sema3f, Cenpu, Sh3gl3, Lrat,
Kif24, Notch2, Trpc4, F1LWW1_RAT, F1M7H3_RAT, Scai, Bambi, Arl11, Acp3, Aopep, Klhl29, Plaat1, Mettl24, Pilrb1l3, Barx2, Pcdhga10, Olr1585, LOC102555635, Prkd1, Ahi1, F8, M0R660_RAT, Macroh2a2, Tnnt1, Ntrk3,
Klhdc7a, Sema6b, Kiaa1328, Cul9, Lin7b, Edn3, Qpct, Or1f21, Ccl1, Mid1, Lrrc25, Afap1l2, Gpc2, Map7d2, Acsbg2, Csrnp2, Large1, Gpr88, Shf, Tp53rkb, Tceanc, Fry, Sts, Dnal1, Nfatc2,
Slpi-ps1, A0A0G2K2F9_RAT, Slc26a10, Hoxc6, LOC100360507, Wfdc15b, Tmem200b, Slc27a3, Acvr2b, Sdsl, Samd4a, Nectin4, Trim6, Hoxb2, Stard9, Nlrp1b, Slc26a8, Klhl28, Cd5, F1M2Q3_RAT, Cyp7b1, Erg, Sult1c2, Cd226, Dmwd,
Echdc2, Myct1, Tmem163, Tmem67, Tmem217, M0RA85_RAT, Ccdc138, Msc, Sult4a1, Dact1, M0R8M8_RAT, Eef1akmt3, Lep, Dsg1, Klhl42, P2rx1, LOC684762-5, Dgcr2, Tmem231, Rn50_5_0825.2, D3ZEI0_RAT, Ppm1m, Galnt14, Evc, Ly6cl1,
Metrn, Zfp53, Lsm11, Baiap3, Rnf24, Rnf227, Magee2, Q7TQ77_RAT, Trim68, Erfe, Cplane2, Lins1, Ubxn7, Fam20c, Palb2, Ebf3, Ptgs2, Actn2, Svop, Mettl4, Tmem202, Robo1, Fbxl7, Klhl25, Akap6,
Ccbe1, Vegfd, Nbeal1, Ryr3, Flrt2, D3ZU87_RAT, M0RAW9_RAT, D3ZUD7_RAT, Pcdhga8, LOC102546572, Erich5, Adh7, Ybx2, C2cd2, Xrcc2, Stx1a, Golga3, LOC100910336, Hcar2, Iqcf1, Zkscan7, Rgs9, Lix1, Timd2, Icam5,
Slc4a8, Adamtsl2, Themis3, Ccsap, Disp1, Pcdhb14, Inhca, Diras2, Rimbp2, Ranbp17, Phf21b, F1M937_RAT, Pla2g1b, Hycc2, Grxcr2, Wfikkn2, Echdc3, M0R523_RAT, Il12rb2, Slc1a3, Fbxl16, Reep2, Egfr, Atoh8, Peli3,
Dnhd1, Efhc2, Dppa3, Aqp7, Saxo2, Nlrp3, Ankrd1, Hgf, Nt5c1a, Cd164l2, Atp6v1c2, Fam161b, Zmynd12, Dbil5, Ldoc1, Nefm, Grid2ip, Ap3m2, Foxr1, Kiaa1614, Eya2, M0RAJ8_RAT, Gnat3, Ch25h, Cfap70,
Cryaa, D4AE10_RAT, Slc1a2, Mindy4, Unc79, Minpp1-ps1, Lmo1, Hs3st2, Podxl2, Plcb1, Tdrp, St18, Ablim2, Cpt1b, Fsip1, Mpp3, Myo9a, Arid4b, Pde6g, Slc18a2, Lrrc56, Zscan29, Spic, Wdr27, Neurog3,
Tlr1, D3ZKG6_RAT, Abtb3, Sectm1a, Ninl, Prrg1, Myl11, Cabp1, F1LWX2_RAT, Zbtb16, Foxs1, Ttr, M0R5S4_RAT, Ms4a2, M0R5K1_RAT, 2610008E11Rikl, Tmem35a, D4AE02_RAT, Arhgap33, Higd1b, Sycn, Cyct, Tmem88, Slc16a10, Cenpa,
Rsph3, Slc35g2, D4ACK9_RAT, Lmcd1, Rabl2, Thbs4, M0RDI3_RAT, Fndc5, Fgfbp3, Adgre1, Rec8, Dbndd1, Pcdh18, Plekhs1, Grin1, Armcx6, Pou2f3, Cyp2d5, Dlg5l14, Mex3d, Brinp2, Mmp9, Serpinf2, Qtgal, LOC100911902,
Homez, Dhx33, Col14a1, Hoxc4, Cand2, Kiss1, Tmtc1, Grin2d, Psrc1, Tbkbp1, Pcdhgb7, Efhc1, Sema4c, Gnas, Ripply3, Apoc1, Zfp473, Artn, Gas2l3, Galnt9, Tlr11, Focad, Gzmm, Col16a1, Ddx25,
Dkk2, Extl2, Gprin3, Lcor, Csdc2, Yod1, Ccr3, Phf24, Rab3il1, Rwdd3, Gpatch3, M0RCS3_RAT, Acot4, Scara3, F1LQ15_RAT, B4galnt3, Cbarp, Gpr65, Zfp3, Napb, Ssh1, Twist1, Prickle2, Scn2b, Aplnr,
Pcsk2, D4A6W6_RAT, Krt23, Rflna, Krt17, Gli1, Klhl17, Sla2, Pdk4, Prelid3a, Serpini1, Lrrn4cl, Brme1, Ccdc126, LOC103691310, Tbx21, Bmx, Bricd5, Fxyd7, D4A7B4_RAT, Avpr1a, Tecpr2, Trim62, Gjc2, Prss22,
Cadm2, Samd14, Aspn, Syngap1, Pard6a, Jsrp1, Slc38a6, Dus4l, Fgf18, Hspa1a, Tmem130, Ears2, Slc6a12, Saxo4, Lmntd2, Ago4, Parp16, Kcne2, Pex5l, Krtap13-1l1, D3ZPL5_RAT, Zswim9, Chrm4, Bbs1, Esm1,
Ubap1l, Zfp13, Rarb, Rgl3, Hap1, Wnt5a, Il15ra, Apobec2, S100a5, Nptx2, Atad5, Lonrf3, Zfp112, Gas2l1, Rgs17, Lgi2, Dysf, Tmem237, Zfp560, Npl, Wnt9b, Adss1, Nfe2l3, L3hypdh, Btnl7,
Abhd14a, Bpifb4, Gramd2a, Acad8, Spns3, Ulk4, D4A7L5_RAT, D4A4G9_RAT, Nek11, Egflam, Klhl3, Ocm, Col27a1, Ttc6, H2ac20, Tex52, Tmem45a, Akap5, Ajm1, Ccdc3, Creb3l3, D3ZVX5_RAT, F1LUD1_RAT, Kcnf1, Ccr9,
F1M556_RAT, Chrdl2, Cnih2, Bmal2, Nnmt, Rab3c, Mmp13, Adarb1, Mapk12, Anlnl1, Fbn2, Cfap90, Mb, Sgcd, Ccdc30, Actn3, Atp6v0a4, Ly6h, Fbll1, Smarca1, Foxo6, Btnl9, Rab39a, Pear1, P2ry4,
Shisa2, Avil, Spata33, Adamts14, D3ZPU6_RAT, Pvalb, Sult5a1, Cped1, Pde1b, Tlcd2, Otub2, Tmc1, Nova1, Pcdhb16, Pde8b, Nmnat2, Rdh16, Piwil2, Crisp2, Tars3, Crybg3, Ntm, Ttll5, Peg3, Agtr1b,
Klhl26, Abat, Mtf1, Trub1, Itga9, Fbxl22, Ankrd23, Cyb5d2, Spdya, P2ry10b, Fam167a, Gpr146, Rundc3b, Rpl35a, Snca, Prr22, Ltb, Hhat, Zfp870, Ucp3, Zfp113, Vgll3, Carns1, Prss12, M0R6V5_RAT,
Kiz, Nkx2-2, Mmp17, Magee1, Gpr153, Sspo, Ptpru, Aadac, Smoc1, Cdh24, Rps12l4, D3ZTK5_RAT, Upk1b, Ackr5, Apcdd1l, Adgrg3, Spmip1, Epha4, Zfyve28, Dusp26, Smpx, Hpx, Draxin, Atp13a3, Dtl,
Cntln, Ppm1e, Mr1, Gipr, Coro6, Fbxo15, Tma16, Ebf4, Hoga1, Znf431l4, Kcnj14, Coxfa4l2, Cpne4, Plpp4, Rn50_13_0801.2, Aak1, Pop1, Gpc6, Enox1, Spata6l, Mtbp, Fbln7, Fam178b, Spmap2l, Obsl1,
Cpeb3, Urb2, Rcor3, Chit1, M0R6S6_RAT, Dtnb, Atp8a2, Mn1, Tcp11l1, Tspan10, Stra6, Gnaz, D3ZHP4_RAT, Snx32, H2al3, C6h14orf180, Rpl10l, Plekhg1, Tspyl4, Gpr161, Tbc1d12, Trib3, Dnajc28, Arfgef3, Usf3,
Spata1, Srcin1, P3r3urf, Igsf10, Frat2, Flacc1, Gls2, Nr6a1, 2010315B03Rikl, Hmgcll1, Pcdh19, Gzmf, Gpr155, Mmp24, Neurod1, C130050O18Rikl, Bend3, Igf1r, Tmem200c, H2ac1, Hoxd3, Zfp664, Atn1, Trem2, Pdcd1lg2,
Stmnd1, Wnk2, Ppargc1a, Slc6a21, Dux4, D3ZAK6_RAT, Lypd8l1, Ccdc157, Kdr, Sucnr1, Pofut4, Cdh19, Slc4a11, Tsx, Vsx1, Gng13, Rpl38-ps1, Znf750, Brsk1, Star, Slc4a1, Kiaa1107, Sptlc3, Ldlrad1, Gzmbl1,
Zfp9, Dpy19l4, Srgap3, Ptprv, Vstm4, Hsp90aa1-ps17, Gins2, Etaa1, Wdr31, Adhfe1, Golga7b, Amotl1, Spaca6, Zfp780b, Atp2a1, Abcg5, Lynx1, Syngr3, Elovl4, D3ZU99_RAT, Enpp7, Haao, Tceal1, Ctrl, Clcn1,
Ahrr, Lrrn3, Armcx2, Atp6v1g3, Exosc8, Gip, C3ar1, Hpn, Angpt2, Tdrkh, Dtna, Elac1, Man1c1, Raver2, Mptx1, Mkx, Rhobtb1, Steap1, Rapgef4, Ushbp1, Dipk1b, A0A096MJJ0_RAT, 1700092M07Rik, Lgi1, Zfp28,
Arhgef10, Cdc45, Nphp3, Reck, Ly6g6e, Tnfsf14, rCG_42402, RT1-DMb, Kalrn, Rpl38-ps9, Syt12, Kash5, Gstm6, Cpt1c, Pcdhgb5, Hcn2, Vps13c, Lrrc24, M0RCY2_RAT, Tbxa2r, Dnaaf8, Oaz3, Crybb2, Apol11a, Fmo4,
Fam204a, Gimd1, Adora2a, Tspoap1, Nek1, Pnma2, Hoxd4, Igsf11, Lgi4, Ust, St8sia1, Lcorl, Faap24, Ap3b2, Cd80, F1LTD4_RAT, Clmb, Tmod1, Fsbp, Fam229b, Gabrr1, Zfp873, Zfp128, Sez6l, F1M3X3_RAT,
Abhd15, Gipc3, Sost, Cdk5r2, Glis3, Abcc10, C3h15orf62, Trav12-3, Cdk14, Hmgn5b, Negr1, Cpne7, Hormad2, Pacsin3, Mapt, Samd5, RT1-DMa, Zswim5, Haghl, Robo2, Inhba, Sntb2, Zfp872, Fut7, Gsto2,
Pknox2, Tnnc2, Zfp839, Iapp, Padi1, Wnt5b, Folr1, Ttpa, Ccdc88a, Inpp4a, Abcg8, Kcns1, Samd12, Bnc2, Kcnj15, Faim, M0R6D3_RAT, Myl1, Pla2g5, D4A3D1_RAT, Cep170, Lrrc73, Serp2, Aldh3b1, Dock4,
Ttbk2, D4ACR1_RAT, Il10, Tmem278, Paqr3, Fn3k, Cfap44, Rnf151, Tlr6, Camp, Kif14, Mthfd2l, P2ry2, Ccna1, Cav3, Tmem25, Mmp19, Ccl9, Hey1, Zfp36l2, Slc16a11, Bicc1, D3ZK34_RAT, Hist2h4a-2, Plxna4,
Tlr7, Kcnk7, Trim69, Spire1, Usp44, Zfhx3, Tmem245, Dmxl2, Pdzd2, Slc5a7, Mgarp, Rn50_X_0663.2, Krt14, Rbak, Trerf1, Insyn1, Pnma8b, Zfp77, Zbtb3, M0R4I3_RAT, Nfatc4, Fev, Arhgap20, Ankrd33b, Prr16,
Depp1, Exd1, Zfp385b, Adamts17, Angptl4, Castor2, ENSRNOP00000067339, Fzd7, Invs, Gan, P4htm, Gpm6a, Lgals7, Alas2, Ttc9, Sema3e, Mrc1, Fcgbpl1, Crlf1, Mras, Depdc7, C6, Ooep, Pm20d2, Gpr150,
Tcaf2, Ppidl1, Fam228b, Il17rd, Atrip, F1LWH4_RAT, Garin5a, Pax1, ENSRNOP00000066952, F1M0K6_RAT, Vstm2l, Rnf207, Sez6, Il1rl2, F1M1M2_RAT, Dnmt3b, Pdgfb, Lsm6l1, Map10, Cd33, Elmod2, Runx1t1, Angptl6, Slc27a2, Efr3b,
Flt1, Rspo3, Ube3d, Gli2, Tek, Rxylt1, Ccdc190, Arnt2, Cldn1, Ntsr1, Adamtsl5, Wasf1, Fcer1a, Plp1, Magix, Tmed8, Bmp6, Dtx3l, Dpep2, Tnni2, LOC297756, Ddias, Fstl4, Klhdc1, Pianp,
Ibsp, Hunk, Bmper, Garin3, Braf, D4AEJ1_RAT, Dpf1, Rab26, Ttll3, Stard6, Setbp1, Igfbpl1, Hpgds, Sall1, M0RE15_RAT, Trps1, Spata31f1, Ahsp, Asap3, Pfkfb1, Adrb3, Jmjd4, Lrrc69, Ina, Sp4,
Ccp110, Adam28, Micu3, Bahcc1, Kcnj12, Pcdh20, Tmem170b, Fam163a, Rom1, Hspb2, Cbln2, Eeig2, Kansl1l, Ino80d, Kctd12b, Map7d3, Cfap53, Mrap, Mterf2, Chrna6, Mrc2, Ifgga2l2, Vwf, Tert, Kcnj13,
Pde4a, LOC100362384, Dynlt4, Sstr1, Camk2n2, Ltbp2, Rgs9bp, Nr0b2, Lrrc4b, Elavl4, Acvr1c, Zfp407, Ccdc74a, Scx, Podnl1, Sv2a, Tcerg1l, Celf5, D4A829_RAT, Serf1, Celf3, C1h10orf90, Zfp324, Homer1, Bfsp2,
Slc9a7, Scrn1, Ptger2, Usp31, Lrrc51, Abcc6, Pomgnt2, Rps26l6, Hdac9, Odf1, Hycc1, Fzd3, Mcpt8, Gtf2ird1, Aldh1l2, Arhgap22, Col28a1, Ogdhl, Nog, Xrcc3, Slc16a2, F1LSY9_RAT, Ccdc106, Rab33a, Hmga1l1,
Nhlrc1, Zfp605l1, Iqsec3, Ackr2, Usp27x, F1LXL1_RAT, Jcad, Pheta2, C5h9orf43, Pak3, Igdcc4, Kif26a, Coil, Ednra, Dgkb, Edar, Txk, Eef2kmt, B3gnt8, Kics2, Adamts6, Faxc, Fzd9, Ston2, Nkain4,
Hpcal4, Rhbdl3, Kif21a, Rbpjl, Ptpn14, Lpp, Lrrc3b, Or10aa3, Zdhhc2, Bhlhe41, Macc1, Tbc1d32, Lrrc2, LOC108349745, Zfp708, Sec31b, Ifng, Msr1, Ifitm6, Pcolce2, Mapk8ip2, Sec14l2, Calb1, Dgkg, Mypop,
ENSRNOP00000064187, Cib3, Ticrr, LOC100909593, Slc8a3, Gja5, rCG_33321, Smyd1, Sox8, Rrad, Qrich2, F2rl2, Defb51, Mcpt3, Sp6, Actr3b, Pcdhb3, Tbx2, Ppil6, F1M711_RAT, Fbln2, Uts2b, Spp1, Syce1l, Itga11,
Il17b, Zfp382, Cd209e, Trim63, Cyp39a1, D3ZQW7_RAT, Hhip, Fam20a, Ccm2l, Mtcl1, Dnm1, Clec4a, Ccdc18, Spem1, Atmin-ps2, Pcdhb5, Igflr1, Morn3, D3ZXI2_RAT, Zc3hav1l, Kcnk10, Serpinb8, Bcl2, M0R4Y7_RAT, Map3k6,
Fam199x, Plxna2, F1M3Y3_RAT, Slc4a5, Prr32, Cit, Tmem14a-2, Dorip1, Lrsam1, Ndufv3-ps1, D3ZG03_RAT, Ythdc2, Adam6, Zmiz2, Adgrl3, Catsperd, Pid1, Itprid1, Hipk4, D3ZN57_RAT, Sbsn, Rasl10a, Adam8, Llph, Gp2,
C9h2orf72, M6pr, Acot5, Slc2a2, Mitf, Cyb5rl, C3, Pcdhgb6, Ric3, Fam131b, Clec2d2l1, Slc16a9, Adat2, Ngfr, Rasl11a, Tcea2, Neu2, Mcm8, Tmem235, Fgf9, Ptprm, Tmem151b, Ly9, Il36b, Pcdha4,
Irgq, Dhtkd1, Gbp3, Cldn17, Spata20, Clec4b2, Glb1l, Kcnk2, Lilrb4, Uqcc1-ps1, Gnb1l, Ptger3, Ssc4d, Gli4, Piezo2, Wdr59, Apol7bl1, Herc6, Rbfox3, Cycs-ps9, Cyp4f18, Rnf32, Crtc3, Heyl, Rgs7,
Septin5, Prkar1b, Plin1, M0R5K9_RAT, Filip1, Plxdc1, Pcdhga1, F1M1H2_RAT, Tenm2, Rccd1, Stk35, Pde1c, Cyp26b1, Trmt44, Sez6l2, Slc15a2, D3ZWL0_RAT, Cysrt1, Senp1, Fndc7, Mybph, Tnfrsf9, Nxph4, Slc29a4, Slc25a43,
Smim1, Hlcs, Hsd17b1, Cldn10, Slc38a8, Tnfaip8l3, Slc9a5, F1LXX7_RAT, Prdm1, Sox10, Grb10, Stac2, Dlg2, H4c14, Prickle4, Trpv3, Prss36, Matk, Fads6, Nrip3, Rfx6, Asrgl1, Lrfn1, Apln, Recql4,
Cytl1, Gxylt2, Alkbh8, Rnase9, Slc35d4, Cecr2, Syt6, Azgp1, Morn1, Tln2, Prickle1, Tacr1, D4AEA8_RAT, Apobec4, Znf780b, Hapln3, Plin4, Kctd21, Ankrd29, Fbxo16, Tmem198b, Reg1a, Arhgef19, Gstp3, Tmcc2
